regulation of clathrin coat assembly
Rattus norvegicus, Gene Ontology annotations

Any process that modulates the frequency, rate or extent of clathrin coat assembly.

Identifier: GO:1905443
Synonyms: regulation of clathrin cage assembly
Parent terms: is a regulation of protein-containing complex assembly
Regulates: regulates clathrin coat assembly
Child terms with annotated genes: negative regulation of clathrin coat assembly (1); positive regulation of clathrin coat assembly (2)
Aspect: biological process
Evidence codes: ISO sequence orthology; ISS sequence or structural similarity

Genes annotated directly (2):
- Dnajc6 (DnaJ heat shock protein family (Hsp40) member C6): involved in, ISO
- Gak (cyclin G associated kinase): involved in, ISS; ISO

Further genes annotated to more specific terms (3):
Hip1r Caly Syt11
